Obsessions
Homo sapiens, DisGeNET, all sources

UMLS: C0233697
Class: Mental or Behavioral Dysfunction

Score below 0.1, mostly text-mined (8):
- OPN1SW (opsin 1, short wave sensitive)
- BDNF (brain derived neurotrophic factor)
- CYP2E1 (cytochrome P450 family 2 subfamily E member 1)
- ENPEP (glutamyl aminopeptidase)
- ESR1 (estrogen receptor 1)
- SLC1A1 (solute carrier family 1 member 1)
- SLC6A4 (solute carrier family 6 member 4)
- TRRAP (transformation/transcription domain associated protein)
